Organism: Candidozyma auris
Source: Gene Ontology annotations
Aspect: biological process
Evidence codes: IEA electronic annotation

Genes annotated directly (2):
- B9J08_000822: acts upstream of or within, IEA
- B9J08_003480: acts upstream of or within, IEA

GO term: maintenance of protein location in cell cortex of cell tip
A process in which a protein or protein complex is maintained in a specific location in the cell cortex of a cell tip, and is prevented from moving elsewhere. The cell cortex of a cell tip is the region directly beneath the plasma membrane at either end of the longest axis of a cylindrical or elongated cell.
Identifier: GO:0097248
Parent terms: is a maintenance of protein location in cell cortex
